Organism: Mus musculus
Source: Gene Ontology annotations
Aspect: biological process
Evidence codes: ISO sequence orthology

Genes annotated directly (1):
- Dynlt1b (dynein light chain Tctex-type 1B): involved in, ISO

GO term: intracellular transport of viral protein in host cell
The directed movement of a viral protein within the host cell.
Identifier: GO:0019060
Synonyms: intracellular transport of viral proteins in host cell; intracellular viral protein transport
Parent terms: is a symbiont intracellular protein transport in host; part of regulation by virus of viral protein levels in host cell
